Organism: Mus musculus
Source: Gene Ontology annotations
Aspect: molecular function
Evidence codes: IBA biological aspect of ancestor; IEA electronic annotation; IPI physical interaction; ISO sequence orthology; ISS sequence or structural similarity

Genes annotated directly (5):
- a (nonagouti): enables, IPI with Mc3r (has input Mc3r) PMID:9454589
- Pomc (pro-opiomelanocortin-alpha): enables, IEA; ISO
- Mrap: enables, IBA; ISO
- Mrap2: enables, IBA; IEA; ISO
- Agrp (agouti related neuropeptide): enables, ISS

GO term: type 3 melanocortin receptor binding
Binding to a type 3 melanocortin receptor.
Identifier: GO:0031781
Parent terms: is a melanocortin receptor binding
